abnormal metacarpal morphology
Homo sapiens, Harmonizome dataset HPO Gene-Disease Associations

Irregularly shaped metacarpal bones of varying degree. (Human Phenotype Ontology, HP_0005916)

Link: http://compbio.charite.de/hpoweb/showterm?id=HP:0005916
Set type: phenotype
Association: gene-phenotype associations by mapping disease genes to disease phenotypes
Measurement: association by data aggregation

Genes (80):
- SUFU (SUFU negative regulator of hedgehog signaling)
- GNAS (GNAS complex locus)
- RPS6KA3 (ribosomal protein S6 kinase A3)
- FAT4 (FAT atypical cadherin 4)
- COL9A3 (collagen type IX alpha 3 chain)
- EXT1 (exostosin glycosyltransferase 1)
- EIF4A3 (eukaryotic translation initiation factor 4A3)
- IFT80 (intraflagellar transport 80)
- SIL1 (SIL1 nucleotide exchange factor)
- IHH (Indian hedgehog signaling molecule)
- PCYT1A (phosphate cytidylyltransferase 1A, choline)
- RECQL4 (RecQ like helicase 4)
- SALL4 (spalt like transcription factor 4)
- PTCH1 (patched 1)
- RAB33B (RAB33B, member RAS oncogene family)
- SETBP1 (SET binding protein 1)
- CANT1 (calcium activated nucleotidase 1)
- NOG (noggin)
- CHST3 (carbohydrate sulfotransferase 3)
- PORCN (porcupine O-acyltransferase)
- KCNJ2 (potassium inwardly rectifying channel subfamily J member 2)
- B3GALT6 (beta-1,3-galactosyltransferase 6)
- HOXD13 (homeobox D13)
- GDF5 (growth differentiation factor 5)
- FLNB (filamin B)
- POC1A (POC1 centriolar protein A)
- FGFR1 (fibroblast growth factor receptor 1)
- DYM (dymeclin)
- ADAMTSL2 (ADAMTS like 2)
- SCARF2 (scavenger receptor class F member 2)
- GLB1 (galactosidase beta 1)
- STX16 (syntaxin 16)
- NPR2 (natriuretic peptide receptor 2)
- SLC39A13 (solute carrier family 39 member 13)
- GLI3 (GLI family zinc finger 3)
- PTCH2 (patched 2)
- SLC26A2 (solute carrier family 26 member 2)
- VPS13B (vacuolar protein sorting 13 homolog B)
- PTHLH (parathyroid hormone like hormone)
- FLNA (filamin A)
- ROR2 (ROR family WNT receptor 2)
- ADAMTS10 (ADAM metallopeptidase with thrombospondin type 1 motif 10)
- COL11A2 (collagen type XI alpha 2 chain)
- BMPR1B (bone morphogenetic protein receptor type 1B)
- GALNS (galactosamine (N-acetyl)-6-sulfatase)
- TP63 (tumor protein p63)
- PRKAR1A (protein kinase cAMP-dependent type I regulatory subunit alpha)
- HOXA13 (homeobox A13)
- NFIX (nuclear factor I X)
- P3H1 (prolyl 3-hydroxylase 1)
- PRG4 (proteoglycan 4)
- GUSB (glucuronidase beta)
- WNT7A (Wnt family member 7A)
- RNU4ATAC (RNA, U4atac small nuclear)
- BPNT2 (3'(2'), 5'-bisphosphate nucleotidase 2)
- PCNT (pericentrin)
- LMBR1 (limb development membrane protein 1)
- EXT2 (exostosin glycosyltransferase 2)
- LRP5 (LDL receptor related protein 5)
- MMP2 (matrix metallopeptidase 2)
- XYLT1 (xylosyltransferase 1)
- RUNX2 (RUNX family transcription factor 2)
- SMARCA2 (SWI/SNF related BAF chromatin remodeling complex subunit ATPase 2)
- DDR2 (discoidin domain receptor tyrosine kinase 2)
- DCHS1 (dachsous cadherin-related 1)
- TRPS1 (transcriptional repressor GATA binding 1)
- HDAC4 (histone deacetylase 4)
- ACVR1 (activin A receptor type 1)
- COMP (cartilage oligomeric matrix protein)
- PDE4D (phosphodiesterase 4D)
- RMRP (RNA component of mitochondrial RNA processing endoribonuclease)
- GNAS-AS1 (GNAS antisense RNA 1)
- COL2A1 (collagen type II alpha 1 chain)
- CHSY1 (chondroitin sulfate synthase 1)
- FBN1 (fibrillin 1)
- LBR (lamin B receptor)
- RAB3GAP2 (RAB3 GTPase activating non-catalytic protein subunit 2)
- B3GLCT (beta 3-glucosyltransferase)
- CD96 (CD96 molecule)
- SHOX (SHOX homeobox)
